acetyl-CoA biosynthetic process (GO:0006085)
Danio rerio, FishEnrichr library GO Biological Process GeneRIF Predicted zscore

Set type: genes predicted for the term from their co-expression with genes already linked to it

Genes (113):
- asb11 (ankyrin repeat and SOCS box containing 11)
- fbl (fibrillarin rRNA 2'-O-methyltransferase)
- leo1 (LEO1 component of Paf1/RNA polymerase II complex)
- ctcf (CCCTC-binding factor (zinc finger protein))
- selenoh (selenoprotein H)
- prmt6 (protein arginine methyltransferase 6)
- sox19a (SRY-box transcription factor 19a)
- smn1 (survival of motor neuron 1, telomeric)
- hells (helicase, lymphoid specific)
- gdf3 (growth differentiation factor 3)
- med10 (mediator complex subunit 10)
- cd209 (CD209 molecule)
- ddx27 (DEAD-box helicase 27)
- cyp11a1.1 (cytochrome P450 family 11 subfamily A member 1, tandem duplicate 1)
- elavl1a (ELAV like RNA binding protein 1a)
- dhx16 (DEAH-box helicase 16)
- snw1 (SNW domain containing 1)
- brd2a (bromodomain containing 2a)
- tbp (TATA box binding protein)
- cdc25b (cell division cycle 25B)
- qtman (queuosine-tRNA mannosyltransferase)
- gmnn (geminin DNA replication inhibitor)
- plrg1 (pleiotropic regulator 1)
- vrtn (vertebrae development associated)
- zgc:162025 (zgc:162025)
- larp7 (La ribonucleoprotein 7, transcriptional regulator)
- tbx16 (T-box transcription factor 16)
- bmp2b (bone morphogenetic protein 2b)
- ruvbl2 (RuvB-like AAA ATPase 2)
- mos (MOS proto-oncogene, serine/threonine kinase)
- asz1 (ankyrin repeat, SAM and basic leucine zipper domain containing 1)
- unga (uracil DNA glycosylase a)
- ddx39ab (DExD-box helicase 39Ab)
- foxh1 (forkhead box H1)
- her5 (hairy-related 5)
- mkks (MKKS centrosomal shuttling protein)
- ssrp1a (structure specific recognition protein 1a)
- metap2b (methionyl aminopeptidase 2b)
- hdac1 (histone deacetylase 1)
- rac1a (Rac family small GTPase 1a)
- sall4 (spalt-like transcription factor 4)
- gsc (goosecoid)
- sox3 (SRY-box transcription factor 3)
- plk1 (polo-like kinase 1 (Drosophila))
- nucleolin (nucleolin multifunctional protein)
- cdk9 (cyclin dependent kinase 9)
- smyd5 (SMYD family member 5)
- foxi1 (forkhead box i1)
- cfdp1 (chromatin remodeling protein CFDP1)
- cnot8 (CCR4-NOT transcription complex, subunit 8)
- lpar2b (lysophosphatidic acid receptor 2b)
- dkc1 (dyskerin pseudouridine synthase 1)
- dtl (denticleless E3 ubiquitin protein ligase adapter)
- stm (starmaker)
- aurkb (aurora kinase B)
- ccnd1 (cyclin D1)
- nop10 (NOP10 ribonucleoprotein homolog (yeast))
- aurka (aurora kinase A)
- mespaa (mesoderm posterior aa)
- apela (apelin receptor early endogenous ligand)
- bmp15 (bone morphogenetic protein 15)
- ccne1 (cyclin E1)
- bmb (brambleberry)
- caprin2 (caprin family member 2)
- polr1d (RNA polymerase I and III subunit D)
- gle1 (GLE1 RNA export mediator)
- gar1 (GAR1 ribonucleoprotein)
- rhol (rhodopsin, like)
- nanog (nanog homeobox)
- rap1aa (RAP1A, member of RAS oncogene family a)
- pou5f3 (POU domain, class 5, transcription factor 3)
- nipblb (NIPBL cohesin loading factor b)
- kri1 (KRI1 homolog)
- uhrf1 (ubiquitin-like with PHD and ring finger domains 1)
- dhfr (dihydrofolate reductase)
- mapk14a (mitogen-activated protein kinase 14a)
- cdt1 (chromatin licensing and DNA replication factor 1)
- smad5 (SMAD family member 5)
- elavl2 (ELAV like RNA binding protein 2)
- orai1b (ORAI calcium release-activated calcium modulator 1b)
- ezh2 (enhancer of zeste 2 polycomb repressive complex 2 subunit)
- nxt2 (nuclear transport factor 2-like export factor 2)
- gdf9 (growth differentiation factor 9)
- tdgf1 (teratocarcinoma-derived growth factor 1)
- sae1 (SUMO1 activating enzyme subunit 1)
- ruvbl1 (RuvB-like AAA ATPase 1)
- vgll4l (vestigial like 4 like)
- ninl (ninein-like)
- sass6 (SAS-6 centriolar assembly protein)
- ncaph (non-SMC condensin I complex, subunit H)
- snai1a (snail family zinc finger 1a)
- her7 (hairy and enhancer of split related-7)
- desi2 (desumoylating isopeptidase 2)
- znf385c (zinc finger protein 385C)
- pcna (proliferating cell nuclear antigen)
- fbxo5 (F-box protein 5)
- gemin2 (gem nuclear organelle associated protein 2)
- dpy30 (dpy-30 histone methyltransferase complex regulatory subunit)
- tp53 (tumor protein p53)
- cxcr4a (C-X-C motif chemokine receptor 4a)
- cdk2 (cyclin dependent kinase 2)
- vox (ventral homeobox)
- zar1 (zygote arrest 1)
- cenpw (centromere protein W)
- snu13b (SNU13 homolog, small nuclear ribonucleoprotein b (U4/U6.U5))
- mespba (mesoderm posterior ba)
- eif4ebp3l (eukaryotic translation initiation factor 4E binding protein 3, like)
- ofd1 (OFD1 centriole and centriolar satellite protein)
- slc43a1a (solute carrier family 43 member 1a)
- esco2 (establishment of sister chromatid cohesion N-acetyltransferase 2)
- dvl2 (dishevelled segment polarity protein 2)
- arf5 (ADP-ribosylation factor 5)
- tor1 (torsin family 1)
